# AIRE (autoimmune regulator)

Organism: Homo sapiens
Source: ChEA3 tissue library, colon
Content: genes co-expressed with the factor in samples of this tissue

Co-expressed genes (300):
CNR2 RP11-390M11.1 MTHFD2P1 SLC26A8 SPATA31A7 MED15P9 KLF2P4 AP006285.1 AP006285.2 ADGRD2 AP003068.18 CCL16 AC083899.1 RP11-762H8.2 C3orf62 CTC-281F24.3 LRRC36 CTC-539A10.7 AC063976.7 CTD-3006G17.2 NDST4 ZNF101 SLC36A2 RP5-961K14.2 OR11A1
RP11-809N15.3 CNDP1 BEND2 PRND CYP3A43 TBC1D3JP SNX22 RP11-730A19.5 PPM1K CYP4F8 EIF3EP2 ZNF492 CGA RP11-346I3.2 RP11-1016B18.1 PXMP4 SFT2D3 TP63 RP11-354K4.1 SLC19A4P AVPR1B TTC16 RP11-358L22.2 MTND2P12 RP11-77H9.1
ZNF677 PRAMEF19 EFCAB6 P2RX5-TAX1BP3 RGSL1 RNF222 MIOX COPS8P2 GPR26 EFHB ASB18 PLA2G2C RPL12P33 ZKSCAN3 MYCBPAP DMC1 RBM22P2 KIF6 GBP6 ANGPT4 CFAP206 APELA PARP15 RP5-1000K24.2 AC027612.3
RP11-484L7.1 CSMD1 IQCF3 MDS2 POU5F2 SCRG1 SLC25A45 TMEM78 LRTM3 CYP27C1 ZNF774 FTLP6 SHC1P2 KLRD1 CACNA1A SLC2A11 ZNF829 RD3 ZNF382 FAM227A CA6 ZNF430 TBX6 ZBTB8B SPATA21
SSTR2 SHISAL2A CD3G ZNF527 TSPAN10 SLC36A3 CFAP251 TERB1 MARCKSL1P2 SCIMP WDR17 TMPRSS11CP FOXI3 RP11-386I23.1 KIR3DX1 HSP90AB7P RP11-24B13.2 OR7D2 PGBD4 ORAI2 CCDC38 SPMIP5 GFI1B XKR5 ABCA17P
PNLIPRP1 RP5-859M6.1 ZSCAN30 CYP1A2 CFAP299 C5AR2 TPRXL RORB KCNJ14 AARD EFCAB10 HYPK CTD-2521M24.4 SLITRK5 CRPPA ZNF559 TCTN1 ZFP42 PGA3 SYT10 CFAP92 NIFKP4 NANOGP1 RP11-231P20.2 ADAM32
OPRM1 TOGARAM2 KCNJ15 PINLYP DOCK8-AS1 PCDH15 CEACAM22P CCDC122 C2orf81 ZNF660 ACOXL CCDC144A NIM1K TCAF2 CPAMD8 SPATA17 RPS3AP53 FBXW12 CTD-2062F14.2 PCDHA4 KIAA1210 RHD MTO1 IDO2 BSND
NANOG CACNG8 CASP14 GP6 NPFFR1 RP11-44F14.1 AC006335.11 RP11-169L17.3 GLB1L3 OLA1P3 SLC7A14 CFAP97D1 RP11-307A17.2 AL354828.1 ZNF726 LDHAL6CP CSMD3 DNAJC28 PGBD2 MLANA KLHL33 PSMA3P1 ZNF716 ANKRD7 RP11-820K3.3
RIPPLY3 DRC8 AF111168.1 WTIP GNRHR2 C2CD3 RBM23 NEK5 LRRC2 ZNF99 MSANTD1 RP11-531F16.3 CFAP74 KCNE1 CA14 GRM6 OLAH ATP1B4 DYNAP GOLGA6L22 SEC14L6 RP13-130D24.1 PPP5D1P RP11-402K9.1 KCTD19
NTRK3 ZNF333 ZNF383 ZNF37BP SERPINB10 CCDC81 PKD1L2 LIN28A CYB5R5 INTU MORN3 ZNF26 LAMB4 ZNF891 GLIPR1L2 CFLAR VENTXP4 FAM186A LUZP2 KYNU CA5B ZNF493 CYP46A1 RP11-209M4.1 TGM5
MCF2L2 CYP17A1 FGF13 TMEM213 C8orf34 TMEM40 FLG2 MYLK3 RILPL1 TEX35 TTC7B HTN1 TCF23 ZNF835 CFAP107 ZC3H11D DRAXIN RP11-333E13.4 SFTPB FAM124A TPTE2P2 ZNF667 LLNLF-187D8.1 SPN CLN5
AP4S1 SHISA9 PHACTR3 RAX2 EYS SCN3B ZNF587P1 WDR31 CFAP69 MOBP CDC20B HRH4 FUT2BP RP11-294O2.1 ZNF8 PCDHA9 TPH2 AC073333.1 RP11-58E21.1 ZNF426 RIC3 RP11-362F19.2 ORC6 RP11-624J6.2 SYNPO2L
